# positive regulation of RNA interference (GO:1900370)

Organism: Drosophila melanogaster
Source: FlyEnrichr library GO Biological Process GeneRIF Predicted zscore
Set type: genes predicted for the term from their co-expression with genes already linked to it

Genes (61):
AGO1, babo, chif, Cirl, cno, Dad, DCP2, DIP2, disp, dlp, dx, E(bx), east, EcR, ed, enok, ewg, Fak, Fas3, fs(1)h, fz2, g, Gug, hang, hop,
Itpr, jing, Kdm2, kis, klar, kug, mahe, mask, Mrtf, nej, Nrx-IV, par-1, PDZ-GEF, PlexB, Psi, psq, Ptp10D, Ptp4E, RhoGAPp190, RhoGEF2, rno, Sec16, shg, Sik3, skd,
Sos, spen, Src42A, tara, Tnks, Tollo, mTor, Ubr3, wnd, Wnt5, wts
